Organism: Schizosaccharomyces pombe
Source: Gene Ontology annotations
Aspect: molecular function
Evidence codes: IBA biological aspect of ancestor

Genes annotated directly: enables, IBA (4):
atd1, atd2, SPOM_SPBC21C3.15C, SPOM_SPBC2A9.02

Further genes annotated to more specific terms (4):
- atd3
- put2
- ssd1
- ssd2

GO term: aldehyde dehydrogenase (NAD+) activity
Catalysis of the reaction: an aldehyde + H2O + NAD+ = a carboxylate + 2 H+ + NADH.
Identifier: GO:0004029
Parent terms: is a aldehyde dehydrogenase [NAD(P)+] activity
Child terms with annotated genes: L-glutamate gamma-semialdehyde dehydrogenase (NAD+) activity (1); succinate-semialdehyde dehydrogenase (NAD+) activity (2); betaine-aldehyde dehydrogenase (NAD+) activity (1); aminobutyraldehyde dehydrogenase (NAD+) activity (1); 4-trimethylammoniobutyraldehyde dehydrogenase (NAD+) activity (1); gamma-guanidinobutyraldehyde dehydrogenase (NAD+) activity (1); acetaldehyde dehydrogenase (NAD+) activity (1)
